Phenotype: increased cell population viability on xylose carbon source
Species: Schizosaccharomyces pombe
Database: PomBase single-locus phenotype annotations
Description: A vegetative cell population phenotype in which a larger than normal proportion of cells is viable when grown with xylose as carbon source. In High Throughput Phenotyping this is typically assessed using phloxine as a dye.
Identifier: FYPO:0009016
Synonyms: increased cell population viability during vegetative growth on xylose carbon source
Parent terms: is a increased vegetative cell population viability

Genes whose perturbation gives this phenotype (11):
- pka1 (cAMP-dependent protein kinase catalytic subunit Pka1): pka1delta (deletion, cell viability assay) PMID:34984977
- kgd1 (alpha-ketoglutarate dehydrogenase): kgd1delta (deletion, cell viability assay) PMID:34984977
- SPOM_SPNCRNA.989 (ncRNA): SPNCRNA.989delta (deletion, cell viability assay) PMID:34984977
- tfs1 (transcription elongation factor Tfs1): tfs1delta (deletion, cell growth assay) PMID:34984977
- tor1 (TORC2 serine/threonine protein kinase Tor1): tor1delta (deletion, cell viability assay) PMID:34984977
- SPOM_SPAC227.17C (uncharacterized protein): rea1delta (deletion, cell viability assay) PMID:34984977
- hsp104 (heat shock protein Hsp104): hsp104delta (deletion, cell growth assay) PMID:34984977
- SPOM_SPNCRNA.189 (ncRNA): SPNCRNA.189delta (deletion, cell growth assay) PMID:34984977
- elp6 (elongator complex subunit Elp6): elp6delta (deletion, cell viability assay) PMID:34984977
- atg20 (sorting nexin Atg20): atg20delta (deletion, cell viability assay) PMID:34984977
- rps2402 (40S ribosomal protein eS24): rps2402delta (deletion, cell viability assay) PMID:34984977
